Organism: Homo sapiens
Source: Harmonizome dataset GO Biological Process Annotations 2015
Set type: biological process

Genes (7):
- AQP2 (aquaporin 2)
- BMP4 (bone morphogenetic protein 4)
- CALB1 (calbindin 1)
- DLG5 (discs large MAGUK scaffold protein 5)
- PAX2 (paired box 2)
- PKD1 (polycystin 1, transient receptor potential channel interacting)
- WNT7B (Wnt family member 7B)

Set: metanephric collecting duct development
The process whose specific outcome is the progression of a collecting duct in the metanephros over time, from its formation to the mature structure. The collecting duct responds to vasopressin and aldosterone to regulate water, electrolyte and acid-base balance. The collecting duct is the final common path through which urine flows before entering the ureter and then emptying into the bladder. (Gene Ontology, GO_0072205)
Link: http://amigo.geneontology.org/amigo/term/GO:0072205
